MAPK/ERK kinase kinase (MAP3K)
Therapeutic Target Database, successful target

Class: Kinase
Function: Dual specificity protein kinase which acts as an essential component of the MAP kinase signal transduction pathway. Binding of extracellular ligands such as growth factors, cytokines and hormones to their cell-surface receptors activates RAS and this initiates RAF1 activation. RAF1 then further activates the dual-specificity protein kinases MAP2K1/MEK1 and MAP2K2/MEK2. Both MAP2K1/MEK1 and MAP2K2/MEK2 function specifically in the MAPK/ERK cascade, and catalyze the concomitant phosphorylation of a threonine and a tyrosine residue in a Thr-Glu-Tyr sequence located in the extracellular signal-regulated kinases MAPK3/ERK1 and MAPK1/ERK2, leadingto their activation and further transduction of the signal within the MAPK/ERK cascade. Depending on the cellular context, this pathway mediates diverse biological functions such as cell growth, adhesion, survival and differentiation, predominantly through the regulation of transcription, metabolism and cytoskeletal rearrangements. One target of the MAPK/ERK cascade is peroxisome proliferator- activated receptor gamma (PPARG), a nuclear receptor that promotes differentiation and apoptosis. MAP2K1/MEK1 has been shown to export PPARG from the nucleus. The MAPK/ERK cascade is also involved in the regulation of endosomal dynamics, including lysosome processing and endosome cycling through the perinuclear recycling compartment (PNRC), as well as in the fragmentation of the Golgi apparatus during mitosis.

Drugs by highest clinical status
Approved: Trametinib (modulator); ARRY-162 (modulator)
Phase 3: BAY 86-9766 (modulator); Selumetinib (modulator)
Phase 2: E6201 (modulator); MSC1936369B (modulator); PD-0325901 (modulator); RO-5126766 (modulator)
Phase 1/2: WX-554 (modulator)
Phase 1: ARRY-300 (modulator); TAK-733 (modulator); BI-847325 (modulator); RG7304 (inhibitor)
Discontinued in Phase 1: RO-4987655 (modulator); AZD8330 (modulator); RG-7167 (inhibitor)
Investigative: SL-327 (inhibitor); CIP-137401 (inhibitor); MEK inhibitor I (inhibitor); RO-4920506 (inhibitor); G-573 (inhibitor); NSC-686549 (inhibitor)
